Organism: Danio rerio
Source: Alliance of Genome Resources disease annotations
Evidence codes: IEA electronic annotation

Associated genes (1):
- stx1b (syntaxin 1B): implicated via orthology, IEA based on STX1B (Hsa)

Disease: generalized epilepsy with febrile seizures plus 9
A generalized epilepsy with febrile seizures plus that has material basis in heterozygous mutation in STX1B on chromosome 16p11.2.
Identifier: DOID:0111301
Synonyms: GEFS+9; GEFS+, type 9; GEFSP9; generalised epilepsy with febrile seizures plus 9; generalised epilepsy with febrile seizures plus type 9; generalized epilepsy with febrile seizures plus, type 9
Parent terms: is a generalized epilepsy with febrile seizures plus
